Organism: Rattus norvegicus
Source: Rat Genome Database disease ontology annotations
Evidence codes: IAGP association of genotype and phenotype; ISO sequence orthology

Genes annotated directly (3):
- Aqp4 (aquaporin 4): ISO PMID:20680636
- Polg (DNA polymerase gamma, catalytic subunit): ISO from OMIM; ISO from ClinVar PMID:11301032; ISO from ClinVar PMID:11431686; 12 more | susceptibility, IAGP PMID:20142534
- Polrmt (RNA polymerase mitochondrial): ISO from ClinVar PMID:25741868

Disease: Alpers-Huttenlocher syndrome
A mitochondrial DNA depletion syndrome that is characterized by a clinical triad of psychomotor retardation, intractable epilepsy, and liver failure in infants and young children, and has material basis in autosomal recessive inheritance of homozygous or compound heterozygous mutation in the nuclear gene encoding mitochondrial DNA polymerase gamma (POLG) on chromosome 15q26.
Identifier: DOID:0080122
Synonyms: Alper's disease; Alper's syndrome; Alper disease; Alpers' disease or gray-matter degeneration; Alpers diffuse degeneration of cerebral gray matter with hepatic cirrhosis; Alpers disease
Parent terms: is a autosomal recessive disease; is a mitochondrial DNA depletion syndrome; is a cerebral degeneration; is a liver cirrhosis; is a mitochondrial encephalomyopathy; is a Demyelinating Autoimmune Diseases, CNS
